Disease: 46,XY sex reversal 3
Species: Caenorhabditis elegans
Database: Alliance of Genome Resources disease annotations
Description: A 46 XY sex reversal characterized by an XY karyotype, phenotypically female genitalia and failure to develop secondary sexual characteristics at puberty including menstruation that has material basis in heterozygous mutation in the NR5A1 gene on chromosome 9q33.3.
Identifier: DOID:0111772
Synonyms: 46,XY Gonadal Dysgenesis, Complete or Partial, With or Without Adrenal Failure; 46,XY Sex Reversal, Partial or Complete, NR5A1-Related; DISORDER OF SEX DEVELOPMENT, 46,XY, NR5A1-RELATED; SRXY3; XY sex reversal, with or without adrenal failure
Parent terms: is a autosomal dominant disease; is a 46,XY complete gonadal dysgenesis
Evidence codes: IEA electronic annotation

Associated genes (1):
- nhr-25 (Nuclear hormone receptor family member nhr-25): implicated via orthology, IEA based on NR5A1 (Hsa)
